diadenosine tetraphosphate biosynthetic process (GO:0015966)
Homo sapiens, miEAA, GO Annotations indirect mature

microRNAs (23):
- hsa-let-7c-5p
- hsa-miR-122-3p
- hsa-miR-1226-3p
- hsa-miR-1277-5p
- hsa-miR-16-5p
- hsa-miR-190a-3p
- hsa-miR-192-3p
- hsa-miR-1976
- hsa-miR-323b-3p
- hsa-miR-4279
- hsa-miR-4436b-5p
- hsa-miR-4666b
- hsa-miR-4722-3p
- hsa-miR-4768-5p
- hsa-miR-484
- hsa-miR-5011-3p
- hsa-miR-5011-5p
- hsa-miR-6727-3p
- hsa-miR-6747-3p
- hsa-miR-6833-3p
- hsa-miR-6845-3p
- hsa-miR-6873-3p
- hsa-miR-93-5p
